Organism: Homo sapiens
Source: Harmonizome dataset GWASdb SNP-Phenotype Associations
Set type: phenotype
Association: gene-phenotype associations by manual GWAS curation
Measurement: genetic association by data aggregation from genome-wide association and other genetic association studies

Genes (30):
- IL2RA (interleukin 2 receptor subunit alpha)
- TSBP1 (testis expressed basic protein 1)
- SLC16A12 (solute carrier family 16 member 12)
- LOC100288310
- MALRD1 (MAM and LDL receptor class A domain containing 1)
- STX17 (syntaxin 17)
- ITK (IL2 inducible T cell kinase)
- ST8SIA5 (ST8 alpha-N-acetyl-neuraminide alpha-2,8-sialyltransferase 5)
- NTM (neurotrimin)
- APOLD1 (apolipoprotein L domain containing 1)
- ST3GAL3 (ST3 beta-galactoside alpha-2,3-sialyltransferase 3)
- CPVL (carboxypeptidase vitellogenic like)
- MICA (MHC class I polypeptide-related sequence A)
- MUCL3 (mucin like 3)
- IQSEC3 (IQ motif and Sec7 domain ArfGEF 3)
- ZNF217 (zinc finger protein 217)
- OPCML (opioid binding protein/cell adhesion molecule like)
- ALPK1 (alpha kinase 1)
- BTNL2 (butyrophilin like 2)
- EHMT2 (euchromatic histone lysine methyltransferase 2)
- ACOX1 (acyl-CoA oxidase 1)
- STARD13 (StAR related lipid transfer domain containing 13)
- UNC5C (unc-5 netrin receptor C)
- THSD4 (thrombospondin type 1 domain containing 4)
- DCBLD1 (discoidin, CUB and LCCL domain containing 1)
- FNDC3B (fibronectin type III domain containing 3B)
- AFG2A (AAA ATPase AFG2A)
- CSMD1 (CUB and Sushi multiple domains 1)
- ZNF677 (zinc finger protein 677)
- UBE2E2 (ubiquitin conjugating enzyme E2 E2)

Gene set: alopecia areata
A hypersensitivity reaction type II disease resulting in the loss of hair on the scalp and elsewhere on the body initially causing bald spots. (Human Disease Ontology, DOID_986)
Link: http://jjwanglab.org/gwasdb/gwasdb2/gwasdb2/go_trait/HP:0002229
